transmembrane protein transporter activity
Candida albicans SC5314, Gene Ontology annotations

Enables the transfer of a protein from one side of a membrane to the other.

Identifier: GO:0008320
Synonyms: protein transmembrane transporter activity
Parent terms: is a macromolecule transmembrane transporter activity; is a protein transporter activity
Aspect: molecular function
Evidence codes: IBA biological aspect of ancestor

Genes annotated directly: enables, IBA (7):
- TIM22 (translocation channel protein)
- CAALFM_C306750WA (translocon subunit)
- TIM23 (protein transporter)
- SSH1 (Ssh1p)
- SEC61 (translocon subunit)
- TOM40 (Tom40p)
- SEC62 (Sec63 complex subunit)

Genes annotated directly: contributes to, IBA (4):
TOM22 TOM70 TOM20 TIM17
